# peptide alpha-N-acetyltransferase activity (GO:0004596)

Organism: Caenorhabditis elegans
Source: WormEnrichr library GO Molecular Function AutoRIF Predicted zscore
Set type: genes predicted for the term from their co-expression with genes already linked to it

Genes (200):
aakg-1, aakg-4, aat-5, ace-2, acl-7, adah-1, akap-1, alh-7, ampd-1, arrd-28, azin-1, B0546.3, bam-2, C33E10.4, C44H9.5, C45G7.13, camt-1, catp-7, ccch-1, cdap-2, ced-1, ceh-18, ckr-2, clp-1, crh-1,
crim-1, daf-4, daf-5, dapk-1, dbd-17, dip-2, dkf-2, dlk-1, dmsr-1, dnj-20, drh-2, egl-4, egl-44, egl-8, ego-2, ell-1, F07C6.4, F09F7.5, F21D12.3, F26A3.4, F26F12.3, F28C1.3, F31F7.1, F32B5.6, F32B5.7,
F46G10.2, F55H12.3, F59E12.6, fard-1, fbxl-1, fnip-2, frm-1, gcy-28, gon-1, gon-2, gtl-1, hda-4, hif-1, hlh-11, hlh-30, idh-1, ifb-2, ifbp-1, ilcr-1, ipla-7, ist-1, itr-1, itx-1, jph-1, K02F3.2,
K03A11.5, kcc-2, kin-1, klf-1, klu-1, kpc-1, let-23, let-756, let-765, lin-59, lpin-1, lpr-2, lrp-1, mab-31, maf-1, mak-1, mca-3, mdt-15, mef-2, mgl-2, mnk-1, mpz-1, myo-1, myo-2, nac-3,
ncr-1, ncx-2, ndnf-1, nep-26, nhl-2, nhr-173, nhr-19, nhr-5, nhr-88, nhr-97, nol-53, pac-1, pad-1, par-1, pde-4, pde-6, pdzd-8, pes-7, pezo-1, pgp-11, phkb-1, phkg-1, pho-4, pitp-1, pkc-1,
plc-1, pld-1, plx-1, pod-2, ppm-2, prk-1, ptr-21, R10E8.6, rabx-5, rbc-1, rbc-2, rgs-4, rhgf-3, rle-1, rpm-1, rskn-2, rsks-1, saeg-1, scpl-1, scpr-1, sma-10, sma-9, smp-1, snf-3, spl-3,
spsb-1, spv-1, srap-1, T12A7.2, T12D8.9, T13H5.1, T19D12.2, tat-2, tax-6, tbc-14, tbc-17, tftc-1, tom-1, tos-1, tpa-1, tpra-1, tps-1, tra-1, ttc-7, unc-103, unc-13, unc-16, unc-22, unc-49, unc-68,
unc-73, unc-82, unc-89, unk-1, W06H8.6, W09D10.4, wdfy-3, xbx-5, Y102A11A.3, Y105C5A.15, Y15E3A.4, Y17G7B.21, Y32B12C.5, Y41D4A.7, Y43E12A.2, Y54E2A.4, Y54G2A.11, Y56A3A.2, Y57G11C.18, Y66D12A.24, Y70G10A.3, Y71G10AR.4, Y92H12A.5, zig-11, ztf-17
